Organism: Homo sapiens
Source: Harmonizome dataset PFOCR Pathway Figure Associations 2024
Set type: pathway
Association: protein-pathway associations extracted from figures in published literature
Measurement: association by literature curation

Genes (20):
- COX7C (cytochrome c oxidase subunit 7C)
- SPDEF (SAM pointed domain containing ETS transcription factor)
- KRT18 (keratin 18)
- PDLIM5 (PDZ and LIM domain 5)
- BTG2 (BTG anti-proliferation factor 2)
- MCL1 (MCL1 apoptosis regulator, BCL2 family member)
- ICAM3 (intercellular adhesion molecule 3)
- GNE (glucosamine (UDP-N-acetyl)-2-epimerase/N-acetylmannosamine kinase)
- DNMBP (dynamin binding protein)
- COX8A (cytochrome c oxidase subunit 8A)
- MIF (macrophage migration inhibitory factor)
- JUND (JunD proto-oncogene, AP-1 transcription factor subunit)
- SOD2 (superoxide dismutase 2)
- ID2 (inhibitor of DNA binding 2)
- ARHGEF3 (Rho guanine nucleotide exchange factor 3)
- IL6 (interleukin 6)
- KLK3 (kallikrein related peptidase 3)
- RHOT1 (ras homolog family member T1)
- KLK2 (kallikrein related peptidase 2)
- UNK (unk zinc finger)

Set: PMC2559887__F2
Ingenuity pathway analysis on AP-1 related gene network (Pathway Figure Optical Character Recognition, )
Study: PMC2559887
Link: https://pfocr.wikipathways.org/figures/PMC2559887__F2.html
